GO term: digestive hormone activity
Species: Gallus gallus
Database: Gene Ontology annotations
Description: The action characteristic of a hormone that takes part in the digestion process.
Identifier: GO:0046659
Parent terms: is a hormone activity
Aspect: molecular function
Evidence codes: ISS sequence or structural similarity

Genes annotated directly (1):
- SCT (secretin): enables, ISS
